Organism: Homo sapiens
Source: Harmonizome dataset GO Biological Process Annotations 2023
Set type: biological process
Association: gene-biological process associations from curated gene annotations
Measurement: association by literature curation

Genes (13):
DUSP10, DUSP19, ZNF675, ANKS1B, PTPN22, SERPINB3, DNAJA1, NPPA, GSTP1, MAPK8IP1, HIPK3, DUSP16, PDCD4

Set: negative regulation of JUN kinase activity
Any process that stops, prevents, or reduces the frequency, rate or extent of JUN kinase activity. (Gene Ontology, GO_0043508)
Link: http://amigo.geneontology.org/amigo/term/GO_0043508
